C15orf32 (Homo sapiens): relations recorded in curated interaction databases

C15orf32 interacts with ALG9 (BioGRID) [PMID 33961781]; ASIC1 (BioGRID) [PMID 33961781]; DIPK1A (BioGRID) [PMID 33961781]; DISP1 (BioGRID) [PMID 33961781]; DPY19L4 (BioGRID) [PMID 33961781]; FZD2 (BioGRID) [PMID 33961781]; HGSNAT (BioGRID) [PMID 33961781]; MBTPS2 (BioGRID) [PMID 33961781]; NPC1 (BioGRID) [PMID 33961781]; OPTN (IntAct) [PMID 32814053]; PIGS (BioGRID) [PMID 33961781]; PKD2 (BioGRID) [PMID 33961781]; SPPL2B (BioGRID) [PMID 33961781].